Lewy neurite
Mus musculus, Gene Ontology annotations

Elongated neuronal process, often with side branches and more than one branching point, described in brains of patients with Parkinson's disease. Lewy neurites stain positively for ubiquitin in brainstem and forebrain regions affected in Parkinson's disease.

Identifier: GO:0097462
Parent terms: is a neuron projection
Aspect: cellular component
Evidence codes: IEA electronic annotation; ISO sequence orthology

Genes annotated directly (1):
- Fbxo7 (F-box protein 7): located in, IEA; ISO
